Organism: Homo sapiens
Source: miEAA, miRTarBase mature

microRNAs (3):
- hsa-miR-142-3p
- hsa-miR-324-5p
- hsa-miR-484

microRNA set: HSD17B4
